Disease: 2-aminoadipic 2-oxoadipic aciduria
Species: Mus musculus
Database: Rat Genome Database disease ontology annotations
Description: An amino acid metabolic disorder characterized by defects in L-lysine degradation resulting in variable neurological symptoms but in many cases patients are asymptomatic that has material basis in homozygous or compound heterozygous mutation in the DHTKD1 gene on chromosome 10p14.
Identifier: DOID:0111453
Synonyms: 2-ketoadipic aciduria; AAKAD; alpha-aminoadipic aciduria; alpha-aminoadipic and alpha-ketoadipic aciduria; aminoadipic aciduria; AMOXAD
Parent terms: is a autosomal recessive disease; is a amino acid metabolic disorder
Evidence codes: IAGP association of genotype and phenotype; ISO sequence orthology

Genes annotated directly (1):
- Dhtkd1 (dehydrogenase E1 and transketolase domain containing 1): IAGP from MouseDO; ISO from OMIM; ISO from ClinVar PMID:16199547
